Structure: lacrimal gland
Species: Mus musculus
Database: Alliance of Genome Resources curated wild-type expression
Identifier: EMAPA:35463
Parent terms: is a exocrine gland; is a eye gland; part of lacrimal apparatus
Child terms with annotated genes: lacrimal gland epithelium (12)
Aspect: anatomical structure

Genes expressed here (35):
- Egf (epidermal growth factor): (TS28, RT-PCR) PMID:31221639
- Eda (ectodysplasin-A): (TS25, RNA in situ) PMID:31221639; (TS26, RNA in situ) PMID:31221639; 2 more
- Pde11a (phosphodiesterase 11A): (TS28, immunohistochemistry) PMID:33127481
- Ctnna1 (catenin alpha 1): (TS28, immunohistochemistry) PMID:8821035
- Hgf (hepatocyte growth factor): (TS28, RT-PCR) PMID:31221639
- Adamts18 (ADAM metallopeptidase with thrombospondin type 1 motif 18): (TS27, RT-PCR) PMID:35240198; (TS28, RT-PCR) PMID:35240198; 1 more
- Aqp5 (aquaporin 5): (TS28, RT-PCR) PMID:31221639; (TS27, RT-PCR) PMID:31221639
- Acta2 (actin alpha 2, smooth muscle, aorta): (TS28, RT-PCR) PMID:31221639; (TS27, RT-PCR) PMID:31221639
- Mir205 (microRNA 205): (TS24, knock-in reporter) PMID:28511845; (TS27, knock-in reporter) PMID:28511845; 1 more
- Pax6 (paired box 6): (TS28, RT-PCR) PMID:23532528
- Runx2 (runt related transcription factor 2): (TS28, RT-PCR) PMID:23532528
- Pip (prolactin induced protein): (TS28, RT-PCR) PMID:12890565
- Bmp7 (bone morphogenetic protein 7): (TS27, knock-in reporter) PMID:19563471
- Edar (ectodysplasin-A receptor): (TS28, RT-PCR) PMID:31221639
- Runx1 (runt related transcription factor 1): (TS28, RT-PCR) PMID:23532528
- Cnn1 (calponin 1): (TS27, RT-PCR) PMID:31221639; (TS28, RT-PCR) PMID:31221639
- Barx2 (BarH-like homeobox 2): (TS28, RT-PCR) PMID:23532528
- Bhlha15 (basic helix-loop-helix family, member a15): (TS28, RT-PCR) PMID:31221639; (TS27, RT-PCR) PMID:31221639
- Fn1 (fibronectin 1): (TS24, immunohistochemistry) PMID:35240198; (TS25, RT-PCR) PMID:35240198
- Ctnnb1 (catenin beta 1): (TS28, immunohistochemistry) PMID:8821035
- Fgf10 (fibroblast growth factor 10): (TS26, RNA in situ) PMID:11274405
- Ltf (lactotransferrin): (TS27, RT-PCR) PMID:31221639; (TS28, RT-PCR) PMID:31221639
- Tor1aip2 (torsin A interacting protein 2): (TS27, RNA in situ) PMID:20623326
- Krt19 (keratin 19): (TS28, RT-PCR) PMID:31221639; (TS27, RT-PCR) PMID:31221639
- Trp63 (transformation related protein 63): (TS28, RT-PCR) PMID:31221639; (TS27, RT-PCR) PMID:31221639
- Cdh1 (cadherin 1): (TS28, immunohistochemistry) PMID:8821035
- Fgf7 (fibroblast growth factor 7): (TS28, RT-PCR) PMID:31221639
- Runx3 (runt related transcription factor 3): (TS28, RT-PCR) PMID:23532528
- Tgfb1 (transforming growth factor, beta 1): (TS28, RT-PCR) PMID:31221639
- Cxcl10 (C-X-C motif chemokine ligand 10): (TS28, RT-PCR) PMID:31221639
- Slc12a2 (solute carrier family 12, member 2): (TS28, RT-PCR) PMID:31221639; (TS27, RT-PCR) PMID:31221639
- Gdf5 (growth differentiation factor 5): (TS28, RT-PCR) PMID:31221639
- Prickle1 (prickle planar cell polarity protein 1): (TS22, knock-in reporter) PMID:33141892
- Barx1 (BarH-like homeobox 1): (TS28, RT-PCR) PMID:23532528
- Krt17 (keratin 17): (TS27, RT-PCR) PMID:31221639; (TS28, RT-PCR) PMID:31221639

Further genes annotated to more specific terms (6):
- Akt1 (Akt serine/threonine kinase 1)
- Mapk1 (mitogen-activated protein kinase 1)
- Mapk3 (mitogen-activated protein kinase 3)
- Mki67 (antigen identified by monoclonal antibody Ki 67)
- Pard3 (par-3 family cell polarity regulator)
- Tjp1 (tight junction protein 1)
